TLX2 (T cell leukemia homeobox 2)
Homo sapiens, RegNetwork

Targets (481):
SPTLC2, TNFRSF25, PUS7, VPS26C, NICOL1, PNP, MIR429, RAB2B, GRIK3, NUP93, UBE2B, KATNBL1, AVEN, NPY, MIR3666, SPATS1, GJD3, SYT10, DRC11, SERPING1, LIN28A, AGPAT4-IT1, LINC00558, ATXN7L1, DMRTA2,
CASP7, HES7, TRIM16L, LTK, SNCAIP, MIR4701, MT2A, BPI, TENM3-AS1, MFAP4, PKHD1, CARD6, ITGA3, ANO4, CPE, BDH1, CTF1, CSRNP2, ARL5C, MIR4540, TMEM64, MIR4690, GRAMD1B, BTBD9, MPZ,
ACIN1, MIR219B, TMEM147, TLL1, NEBL-AS1, LMO3, SLC6A14, PRDX6, CBFA2T2, FMN2, MROH8, KAT2A, NUDT8, ITGB8, FAM89A, SEMA4A, TRPV2, BTBD16, STARD13, FUT8, NDUFS3, GFRA1, XPO1, HSPA4L, TMEM256-PLSCR3,
MIR92A2, RAB3B, MARK2P9, GPATCH4, PDE10A, SLF2, MRPL51, SYT2, MIR497, ALX1, LINC01551, HPS1, TMEM208, PTCH2, PPY, ATXN10, GATA6, SHOC2, LUC7L2, CBFA2T3, NKX2-1, KIF26B, RIPPLY1, HOXC11, THUMPD3,
TMEM53, METTL23, SLC10A7, SNORD65, KCTD1, CPSF7, SIPA1, PNPLA3, TMEM63B, HABP2, LCE1C, CLN3, FOXL2, ZBTB8A, MAPK4, OR6B1, BCKDK, DSG4, MIR106A, BACH1, ANK2, DSG1, VSIG10L, SLC9A3, PPP2R1B,
EHBP1, PTPN5, LINC01089, GRIN2C, KCTD17, SCARF1, MIMT1, TIMM8A, CCDC13, LDB1, HOXC4, CKAP5, SMCR5, TMEM132E, CILK1, TM7SF2, B3GALT4, WRN, ZBTB3, GALNT16, SGSM2, MYL1, VWA1, VCF1, LINC00331,
TBC1D13, TUG1, NTF3, MIR497HG, EXOSC6, AMIGO3, NGRN, MIR376C, LRP2, PCDH18, MIR376A2, GRXCR2, BANP, HTRA2, PER2, MIR200A, GALT, MTNAP1, MIR376B, PFDN2, USP40, SERP1, EPC2, BLTP1, MAP3K10,
SNORA55, PSMA3-AS1, MIR20B, MIR455, CHST3, OPA1, LINC00473, ARL6IP5, DISP3, OGFOD1, CBLB, CHMP2B, MIR1185-2, GDNF, SCML4, IL31RA, LRRC41, MIR200B, MIR654, NIT2, NAGPA-AS1, TMEM52, JADE2, PRDM1, GABRG3,
SAMD4A, SCAF1, LINC00466, SLC24A4, TTBK2, COL4A2, ZBTB41, BHLHE40, ECEL1P2, SLC45A2, BACE1, PDLIM1, ING3, DDX19A, LRP12, AMER3, ESRRG, ILF2, CA9, MRPL47, TRIM11, LRRTM2, CMTM1, PHF20L1, DUSP22,
PRR14L, PPP1R1B, SHMT2, HIVEP2, RUNX2, EVI5L, RTN2, KEL, MKLN1, NPPA, DMD, MAN2A2, ARHGAP22, COL16A1, FNDC5, ELFN2, SLC30A2, SOX5, ZBTB9, SERTM2, C8A, CEP120, ZDHHC5, SNORD119, ATP1A3,
SNORA3A, EXOC6, SUOX, CHERP, IL13RA1, TNRC18, ATP8B4, RNF186, POLR3E, BARHL2, PAPPA, NET1, LRRC15, HELQ, NUP98, FLRT2, AMMECR1, RAP1B, DIXDC1, ELL3, TSPYL3, ASXL2, MIR363, PODN, MIR4460,
DUSP14, KCNJ1, RCVRN, SNORD49A, GLIS3, PPP1R17, RPP21, MEP1A, ADRA1D, MIR1913, ZDHHC18, ONECUT2, WLS, THBS4, SATB1, PORCN, TENM4, MIR19B2, HSPB6, ZZZ3, GAS7, SETD5, DEPDC5, EFNB3, STAG2,
C19orf81, DCC, CELA1, OR6B2, CHMP1A, ECE2, MRPL24, FGD6, HOXC6, ECEL1, FEZF2, MTERF2, FBXO39, ABLIM3, ASB16-AS1, MPDZ, CREM, IKBIP, CSPG4, NPFFR1, SEC62, CASZ1, RGS3, CREB5, ZDHHC15,
LRRC4C, ZNF398, RAB22A, PCGF2, MIR300, JPH1, MIDEAS, KCNK10, RPTOR, OSBPL7, NLGN2, TUBB4B, SMIM7, CNOT1, ZNF767P, CCDC148-AS1, SNHG29, OTP, RPL28, CAPN3, SLC35E1, PIK3CD, NUP153, SLBP, NRP1,
SYT7, FOXP2, YWHAH, HSDL2, ODAM, USP2, RPL27A, SCN8A, ERG, SERINC4, SNRNP40, KLF12, CBX5, ANKRD40, PINLYP, HERC4, NUGGC, FMO2, HTR7, DLGAP1, TMCO5A, JKAMP, RETN, KCNS3, SNORA3B,
PTF1A, SNRPC, POU6F2, MICU3, OLFM4, KLHDC1, LRRC20, SMIM5, HNRNPUL1, DDX17, ZFHX3, KLHL5, DGUOK, PCED1A, ARHGEF12, COG5, SHANK3, LINGO4, TMPRSS3, SLC6A2, SMOC1, CEP41, LMCD1-AS1, GBX1, CHD7,
THSD7A, SNORD49B, BSCL2, OTC, ILKAP, TMEM256, ARSA, RBM4, ARMCX3, MOV10, RASL11A, LCN10, ZFP36L1, PAN2, BUB1, HOXC5, UBE2K, NHEJ1, TMEM123, MYOG, OBSL1, MCF2, ANKRD28, SLC26A6, TUT1,
ADCY1, EPHA5-AS1, TBCC, DIDO1, FLJ42393, STUB1, GAP43, APOL1, KCTD15, ANAPC15, TMIGD1, LIAT1, DCTN1, PSMB9, GPC4, LOC642366, MIR2355, HDAC3, TESPA1, VSNL1, CLCN5, FAM131A, TMEM95, MIR18B, DNAH5,
COQ8B, CDHR1, MIR548D1, GABPA, SLAMF8, KIF5C, ATP13A1, FEN1, PRRG4, CREB1, ARHGEF26, CIROZ, ADAMTS15, SYT14, SCARNA10, TRPC4AP, RYR3, NR2F1-AS1, SDHD, ARIH2, MIR195, LRP4, CPAP, AHDC1, PPY2P,
CHST8, MIR1185-1, NRG1, TDRD3, SAMD1, MIR376A1
